Organism: Mus musculus
Source: miEAA, GO Annotations indirect mature

microRNAs (6):
- mmu-miR-1192
- mmu-miR-221-3p
- mmu-miR-222-3p
- mmu-miR-223-3p
- mmu-miR-495-3p
- mmu-miR-503-5p

microRNA set: regulation of lens fiber cell differentiation (GO:1902746)
